Organism: Homo sapiens
Source: Enrichr library Cancer Cell Line Encyclopedia
Set type: genes highly expressed in a cancer cell line relative to other lines
Resource: https://portals.broadinstitute.org/ccle/home

Genes (96):
ABCA8, ACO2, AGBL3, ATP2B2, ATPSCKMT, B4GALT1, BAG1, BBOX1, BCO2, BRINP1, C11orf86, C19orf18, CATSPERT, CCL11, CCN5, CCR1, CETP, CFHR2, CHMP1B, CLN5, CT83, DCAF12L2, DHRS7C, DHRSX, DIO2,
DIRC3, DMBX1, DNAJC28, EPB41L4A-DT, FABP4, FLYWCH2, GJA5, GLP2R, GNPTG, HCG26, HLA-G, HS6ST3, IFNA1, INSYN1, IRX1, LBX1-AS1, LGSN, LINC00313, LINC00473, LOC100506834, LOC100506848, LOC100507632, LOC150197, LOC1720, LOC253962,
LOC401052, LRP2, MARCO, MFF, MTARC2, NAGLU, NALCN, NDRG2, NDUFB5, NLGN4Y, NPPC, NPY4R, NRAD1, OGDHL, OLR1, PC, PCDHB3, PCDHB7, PCED1B, PDE3A, PDE6C, PDE7B, PDK2, PISD, PPARGC1A,
PWRN2, RERG, RSPO3, SLC22A5, SLC47A2, SLC66A1LP, SMOC1, SPATA1, SPINK4, SPTSSA, SYT12, TEF, TLE2, TLE6, TSKU, TWIST2, UQCRB, VIT, VTN, WNT3, ZMAT4

Gene set: NCIH1563 LUNG
